# coenzyme A transmembrane transport

Organism: Gallus gallus
Source: Gene Ontology annotations
Aspect: biological process
Evidence codes: IEA electronic annotation

The process in which coenzyme A is transported across a membrane. Coenzyme A, 3'-phosphoadenosine-(5')diphospho(4')pantatheine, is an acyl carrier in many acylation and acyl-transfer reactions in which the intermediate is a thiol ester.

Genes annotated directly (2):
- SLC25A42 (solute carrier family 25 member 42): involved in, IEA
- SLC25A17 (solute carrier family 25 member 17): involved in, IEA

Further genes annotated to more specific terms (1):
SLC25A16

Identifier: GO:0035349
Synonyms: coenzyme A membrane transport
Parent terms: is a coenzyme A transport; is a purine-containing compound transmembrane transport
Child terms with annotated genes: mitochondrial coenzyme A transmembrane transport (2)
